Disease: severe congenital neutropenia 8
Species: Rattus norvegicus
Database: Alliance of Genome Resources disease annotations
Description: An autosomal dominant severe congenital neutropenia characterized by decreased neutrophils and onset of recurrent bacterial infections in early infancy that has material basis in heterozygous mutation in the SRP54 gene on chromosome 14q13.2.
Identifier: DOID:0112135
Synonyms: autosomal dominant severe congenital neutropenia 8 with or without pancreatic dysfunction and/or neurological abnormalities; SCN8; SDSL; severe congenital neutropenia 8, autosomal dominant, with or without pancreatic dysfunction and/or neurologic abnormalities; severe congenital neutropenia, autosomal dominant 8; Shwachman-Diamond syndrome-like
Parent terms: is a autosomal dominant severe congenital neutropenia
Evidence codes: IEA electronic annotation

Associated genes (1):
- Srp54a (signal recognition particle 54A): implicated via orthology, IEA based on SRP54 (Hsa), SRP54 (Sce)
